# Brunner syndrome

Organism: Xenopus tropicalis
Source: Alliance of Genome Resources disease annotations
Evidence codes: IEA electronic annotation

An amino acid metabolic disorder characterized by recessive X-linked inheritance, impaired monoamine metabolism, impulsive aggressiveness and mild mental retardation that has material basis in mutation in the MAOA gene on chromosome Xp11.

Associated genes (2):
- LOC100495198 (amine oxidase [flavin-containing] A): implicated via orthology, IEA based on MAOA (Hsa), Maoa (Mmu)
- maoa (monoamine oxidase A): implicated via orthology, IEA based on MAOA (Hsa), Maoa (Mmu)

Identifier: DOID:0060693
Synonyms: BRNRS; MAOA-RELATED CONDITION; monoamine oxidase A deficiency
Parent terms: is a X-linked recessive disease; is a intellectual disability; is a impulse control disorder; is a syndrome; is a amino acid metabolic disorder
